Gcm2 (glial cells missing homolog 2)
Mus musculus, TransmiR v3, ChIP-seq

Level 1: binding at a predicted promoter (1):
- mmu-mir-101c
